# protein localization to perinuclear region of cytoplasm

Organism: Gallus gallus
Source: Gene Ontology annotations
Aspect: biological process
Evidence codes: IEA electronic annotation

A process in which a protein is transported to, or maintained in, a location within the perinuclear region of the cytoplasm.

Genes annotated directly: involved in, IEA (7):
AKTIP, FHIP1A, FHIP1B, HOOK1, HOOK3, RNF26, SQSTM1

Identifier: GO:1905719
Synonyms: protein localisation in perinuclear region of cytoplasm; protein localisation to perinuclear region of cytoplasm; protein localization in perinuclear region of cytoplasm; protein localization to perinuclear cytoplasm
Parent terms: is a intracellular protein localization
